abnormal spleen mesenchyme morphology
Mus musculus, Mouse Genome Informatics, Mammalian Phenotype annotations of single-gene genotypes

any structural anomaly of the embryonic connective tissue made up of loosely aggregated mesenchymal cells, supported by interlaminar jelly, that gives rise to the developing spleen

Identifier: MP:0011263
Parent terms: is a abnormal spleen development

Genes whose perturbation gives this phenotype (1):
- Tlx1 (T cell leukemia, homeobox 1): Tlx1<tm1Sjk>/Tlx1<tm1Sjk> PMID:7908720
